Organism: Mus musculus
Source: Mouse Genome Informatics, Mammalian Phenotype annotations of single-gene genotypes

Genes whose perturbation gives this phenotype (12):
- Bax (BCL2-associated X protein): Bax<tm1Sjk>/Bax<tm1Sjk> PMID:8816704; Bax<tm1Sjk>/Bax<+> PMID:8816704
- Dll1 (delta like canonical Notch ligand 1): Dll1<tm1Gos>/Dll1<tm1Gos> PMID:20081190
- Chat (choline O-acetyltransferase): Chat<tm1Fhg>/Chat<tm1Fhg> PMID:12533614; Chat<tm1.1Jrs>/Chat<tm1.1Jrs> PMID:12441053; Chat/Slc18a3<tm1.1Vpra>/Chat/Slc18a3<tm1.1Vpra> PMID:19635813; 1 more
- Nkx2-2 (NK2 homeobox 2): Nkx2-2<tm1Jlr>/Nkx2-2<tm1Jlr> PMID:10217145
- Gphn (gephyrin): Gphn<tm1Jrs>/Gphn<tm1Jrs> PMID:15689563
- Chrna1 (cholinergic receptor nicotinic alpha 1 subunit): Chrna1<tm1Klee>/Chrna1<tm1Klee> PMID:20498043
- Slc18a3 (solute carrier family 18 (vesicular monoamine), member 3): Chat/Slc18a3<tm1.1Vpra>/Chat/Slc18a3<tm1.1Vpra> PMID:19635813
- Chrng (cholinergic receptor, nicotinic, gamma polypeptide): Chrng<tm1Vwi>/Chrng<tm1Vwi> PMID:18226545
- Nkx2-9 (NK2 homeobox 9): Nkx2-9<tm1Hha>/Nkx2-9<tm1Hha> PMID:12571110
- Unc5a (unc-5 netrin receptor A): Unc5a<tm1Lhck>/Unc5a<tm1Lhck> PMID:16829956
- Mbd4 (methyl-CpG binding domain protein 4): Mbd4/Ift122<tm1Abc>/Mbd4/Ift122<tm1Abc> PMID:19000668
- Ift122 (intraflagellar transport 122): Mbd4/Ift122<tm1Abc>/Mbd4/Ift122<tm1Abc> PMID:19000668

Phenotype: increased motor neuron number
greater than the normal number of cells that innervate an effector (muscle or glandular) tissue and are responsible for transmission of motor impulses
Identifier: MP:0005192
Synonyms: increased motoneuron number
Parent terms: is a abnormal motor neuron morphology; is a increased neuron number
